Suntan
Homo sapiens, Enrichr library PhenGenI Association 2021

Set type: genes mapped to variants associated with a trait
Resource: https://www.ncbi.nlm.nih.gov/gap/phegeni

Genes (19):
- CISTR (chondrogenesis-associated transcript)
- CPNE7 (copine 7)
- DBNDD1 (dysbindin domain containing 1)
- DPEP1 (dipeptidase 1)
- DRC4 (dynein regulatory complex subunit 4)
- EXOC2 (exocyst complex component 2)
- GRM5 (glutamate metabotropic receptor 5)
- HERC2 (HECT and RLD domain containing E3 ubiquitin protein ligase 2)
- HOXC13-AS (HOXC13 antisense RNA)
- IRF4 (interferon regulatory factor 4)
- MC1R (melanocortin 1 receptor)
- PAPOLA (poly(A) polymerase alpha)
- PPARGC1B (PPARG coactivator 1 beta)
- PRDM15 (PR/SET domain 15)
- RPS2P1 (ribosomal protein S2 pseudogene 1)
- SLC45A2 (solute carrier family 45 member 2)
- TYR (tyrosinase)
- VRK1 (VRK serine/threonine kinase 1)
- XPOTP1 (exportin for tRNA pseudogene 1)
